Organism: Homo sapiens
Source: Enrichr library Rummagene signatures
Set type: gene sets mined from supplementary tables of open-access papers
Resource: https://rummagene.com/

Labelled down (76):
- ABHD2 (abhydrolase domain containing 2, acylglycerol lipase)
- AFF4 (ALF transcription elongation factor 4)
- ASPH (aspartate beta-hydroxylase)
- ATG14 (autophagy related 14)
- ATRN (attractin)
- BCOR (BCL6 corepressor)
- CADPS (calcium dependent secretion activator)
- CAPRIN1 (cell cycle associated protein 1)
- CLEC5A (C-type lectin domain containing 5A)
- DAND5 (DAN domain BMP antagonist family member 5)
- DNAJC6 (DnaJ heat shock protein family (Hsp40) member C6)
- DYRK2 (dual specificity tyrosine phosphorylation regulated kinase 2)
- EFCAB14 (EF-hand calcium binding domain 14)
- ELL2 (elongation factor for RNA polymerase II 2)
- EML1 (EMAP like 1)
- ETF1 (eukaryotic translation termination factor 1)
- FBXO11 (F-box protein 11)
- FBXW11 (F-box and WD repeat domain containing 11)
- FEM1C (fem-1 homolog C)
- FOXN3 (forkhead box N3)
- FZD7 (frizzled class receptor 7)
- GABRA4 (gamma-aminobutyric acid type A receptor subunit alpha4)
- GABRB2 (gamma-aminobutyric acid type A receptor subunit beta2)
- GANAB (glucosidase II alpha subunit)
- GPHN (gephyrin)
- HBS1L (HBS1 like translational GTPase)
- HIF3A (hypoxia inducible factor 3 subunit alpha)
- HNRNPU (heterogeneous nuclear ribonucleoprotein U)
- HOMER2 (homer scaffold protein 2)
- HOXA11 (homeobox A11)
- HSPA5 (heat shock protein family A (Hsp70) member 5)
- IL33 (interleukin 33)
- IREB2 (iron responsive element binding protein 2)
- LRP6 (LDL receptor related protein 6)
- LRRTM2 (leucine rich repeat transmembrane neuronal 2)
- MARCKS (myristoylated alanine rich protein kinase C substrate)
- MECP2 (methyl-CpG binding protein 2)
- MEX3B (mex-3 RNA binding family member B)
- MYRIP (myosin VIIA and Rab interacting protein)
- MZT1 (mitotic spindle organizing protein 1)
- NCOR1 (nuclear receptor corepressor 1)
- NUFIP2 (nuclear FMR1 interacting protein 2)
- OLA1 (Obg like ATPase 1)
- PATZ1 (POZ/BTB and AT hook containing zinc finger 1)
- PDGFA (platelet derived growth factor subunit A)
- PHACTR1 (phosphatase and actin regulator 1)
- PHACTR4 (phosphatase and actin regulator 4)
- PITX1 (paired like homeodomain 1)
- PLAG1 (PLAG1 zinc finger)
- PRRX1 (paired related homeobox 1)
- PTP4A1 (protein tyrosine phosphatase 4A1)
- RASGEF1A (RasGEF domain family member 1A)
- RBFOX1 (RNA binding fox-1 homolog 1)
- SCAMP5 (secretory carrier membrane protein 5)
- SLC30A7 (solute carrier family 30 member 7)
- SLC5A3 (solute carrier family 5 member 3)
- SPOPL (speckle type BTB/POZ protein like)
- SPRY4 (sprouty RTK signaling antagonist 4)
- SRSF5 (serine and arginine rich splicing factor 5)
- STYX (serine/threonine/tyrosine interacting protein)
- SYT7 (synaptotagmin 7)
- TAFA5 (TAFA chemokine like family member 5)
- TCF12 (transcription factor 12)
- TET3 (tet methylcytosine dioxygenase 3)
- THBD (thrombomodulin)
- TMEM248 (transmembrane protein 248)
- TMEM260 (transmembrane protein 260)
- TTYH3 (tweety family member 3)
- WSB2 (WD repeat and SOCS box containing 2)
- WWC2 (WW and C2 domain containing 2)
- XPR1 (xenotropic and polytropic retrovirus receptor 1)
- YKT6 (YKT6 vesicular SNARE protein)
- ZBTB44 (zinc finger and BTB domain containing 44)
- ZIC1 (Zic family zinc finger 1)
- ZNF512B (zinc finger protein 512B)
- ZNF629 (zinc finger protein 629)

Set: PMC2896697-425939.f1.xls-DOWN-hsa-mir-584
Study: PMC2896697
